# retinitis pigmentosa 59

Organism: Mus musculus
Source: Rat Genome Database disease ontology annotations
Evidence codes: IAGP association of genotype and phenotype; ISO sequence orthology

A retinitis pigmentosa that has material basis in mutation in the DHDDS gene on chromosome 1p36.11.

Genes annotated directly (2):
- Slc34a3 (solute carrier family 34 (sodium phosphate), member 3): ISO from ClinVar PMID:25741868
- Dhdds (dehydrodolichyl diphosphate synthase): IAGP from MouseDO; ISO from OMIM; ISO from ClinVar PMID:16199547

Identifier: DOID:0110352
Synonyms: retinitis pigmentosa type 59; RP59
Parent terms: is a autosomal recessive disease; is a retinitis pigmentosa
